GO term: regulation of miRNA-mediated gene silencing
Species: Macaca mulatta
Database: Gene Ontology annotations
Description: A process that modulates the rate, frequency, or extent of the downregulation of gene expression through the action of microRNAs (miRNAs).
Identifier: GO:0060964
Synonyms: regulation of gene silencing by microRNA; regulation of gene silencing by miRNA
Parent terms: is a regulation of post-transcriptional gene silencing by regulatory ncRNA
Regulates: regulates miRNA-mediated post-transcriptional gene silencing
Child terms with annotated genes: negative regulation of miRNA-mediated gene silencing (10); positive regulation of miRNA-mediated gene silencing (10)
Aspect: biological process
Evidence codes: IEA electronic annotation

Genes annotated directly (1):
- MAEL (maelstrom spermatogenic transposon silencer): involved in, IEA

Further genes annotated to more specific terms (19):
- BMP4 (bone morphogenetic protein 4)
- DGCR8 (DGCR8 microprocessor complex subunit)
- DND1 (DND microRNA-mediated repression inhibitor 1)
- ELAVL1 (ELAV like RNA binding protein 1)
- ELOB (elongin B)
- ELOC (elongin C)
- F6XRN0
- FMR1 (Fragile X messenger ribonucleoprotein 1)
- FXR1 (FMR1 autosomal homolog 1)
- LIN28B (lin-28 homolog B)
- PUM1 (pumilio RNA binding family member 1)
- PUM2 (pumilio RNA binding family member 2)
- STAT3 (signal transducer and activator of transcription 3)
- TENT2 (terminal nucleotidyltransferase 2)
- TGFB1 (transforming growth factor beta 1)
- TIAL1 (TIA1 cytotoxic granule associated RNA binding protein like 1)
- TRUB1 (TruB pseudouridine synthase family member 1)
- ZC3H10 (zinc finger CCCH-type containing 10)
- ZFP36 (ZFP36 ring finger protein)
